Organism: Homo sapiens
Source: miEAA, GO Annotations mature

microRNAs (1):
hsa-miR-361-5p

microRNA set: regulation of interleukin-6 production (GO:0032675)
